Organism: Homo sapiens
Source: Harmonizome dataset HPO Gene-Disease Associations
Set type: phenotype
Association: gene-phenotype associations by mapping disease genes to disease phenotypes
Measurement: association by data aggregation

Genes (439):
ABCA12, ABCA4, ABCC8, ABCC9, ACSL4, ACTG2, ADAMTS18, ADAMTSL2, ADSL, AGA, AGL, AHI1, AKT1, ALDH18A1, ALG3, ALX1, ALX3, ALX4, AMMECR1, ANKRD11, ANTXR1, AP4E1, AP4S1, ARID1A, ARID1B,
ARL13B, ARL2BP, ARL6, ASPH, ASXL1, ATIC, ATP6V0A2, ATP7A, ATR, ATRIP, ATRX, B3GLCT, B9D1, B9D2, BANF1, BCOR, BCR, BEST1, BMP4, BMPER, BRAF, BUB1, BUB1B, BUB3, C12orf57,
CA4, CAMTA1, CANT1, CASK, CC2D2A, CCDC8, CD96, CDHR1, CDKL5, CEP152, CEP290, CEP41, CEP57, CERKL, CFAP418, CHL1, CHN1, CHRNA1, CHRND, CHRNG, CILK1, CLCF1, CLP1, CLRN1, CNGA1,
CNGB1, CNTN4, COL11A1, COL11A2, COL1A1, COL1A2, COL2A1, COL3A1, COLEC11, CPAP, CPLANE1, CPT2, CRB1, CRBN, CREBBP, CRKL, CRLF1, CRX, CSPP1, CUL7, DHCR24, DHCR7, DHDDS, DIS3L2, DLL3,
DNA2, DNMT3B, DOCK6, DOCK7, DOK7, EBP, ECE1, ECEL1, EDA, EDA2R, EDAR, EDARADD, EDN3, EDNRB, EFEMP2, EFNB1, EFTUD2, EHMT1, EP300, EPHX1, ERCC2, ERF, ESCO2, EXT1, EXT2,
EYA1, EYS, FAM111A, FAM161A, FAM20C, FBN1, FBXL4, FGD1, FGF3, FGFR1, FGFR2, FGFR3, FH, FIG4, FLII, FLNB, FOXC1, FRAS1, FREM1, FREM2, FSCN2, FTO, GABRD, GATA1, GBA1,
GCK, GHR, GJA1, GLB1, GLI3, GNPAT, GNPTAB, GNS, GPC3, GPC4, GPC6, GRIP1, GUCA1B, HDAC4, HDAC6, HDAC8, HES7, HIC1, HOXB1, HRAS, HSPG2, IDH3B, IDUA, IFT122, IFT43,
IMPDH1, IMPG2, INPP5E, INPPL1, INS, INSR, IRX5, KANSL1, KCNAB2, KCNE5, KCNJ11, KCNJ2, KCNJ8, KCTD1, KDM6A, KIF11, KIF22, KIF7, KIFBP, KIZ, KLHL7, KMT2D, KPTN, KRAS, LFNG,
LMNA, LRAT, LRP2, LRP4, LRPPRC, MAK, MAN2B1, MAP2K1, MAP2K2, MAPK1, MBD5, MBTPS2, MED12, MEF2C, MEGF8, MEIS2, MERTK, MESP2, MGAT2, MGP, MID1, MIPOL1, MITF, MKS1, MMP2,
MPLKIP, MPST, MYCN, MYH3, NAA10, NBN, NEK2, NF1, NFIX, NFKBIA, NHEJ1, NIPBL, NOG, NOTCH2, NPHP1, NR2E3, NRAS, NRL, NSD1, NSUN2, OBSL1, OCLN, OFD1, ORC4, PAFAH1B1,
PAK3, PAX1, PAX3, PCARE, PCNT, PDE4D, PDE6A, PDE6B, PDE6D, PDE6G, PDHA1, PEPD, PEX1, PEX10, PEX11B, PEX12, PEX13, PEX14, PEX16, PEX19, PEX2, PEX26, PEX3, PEX5, PEX6,
PGAP3, PHGDH, PIEZO2, PIGA, PIGL, PIGO, PIGV, PIK3R1, PKHD1, PLEC, PLOD3, POLD1, PORCN, POU1F1, PQBP1, PRCD, PRDM16, PRKAR1A, PROM1, PRPF3, PRPF31, PRPF4, PRPF6, PRPF8, PRPH2,
PSAT1, PTCH1, PTEN, PTF1A, PTH1R, PTPN11, PTPRF, PYCR1, RAB18, RAB3GAP1, RAB3GAP2, RAD21, RAI1, RAPSN, RARB, RBBP8, RBM10, RBM8A, RBP3, RDH12, RECQL4, RGR, RHO, RIPK4, RLBP1,
RMRP, RNASEH2A, RNF135, RNU4ATAC, ROM1, ROR2, RP1, RP2, RP9, RPE65, RPGR, RPGRIP1, RPGRIP1L, RPL11, RPL15, RPL26, RPL35A, RPL5, RPS10, RPS17, RPS19, RPS24, RPS26, RPS29, RPS6KA3,
RPS7, RUNX2, SAG, SATB2, SC5D, SCARF2, SEC23A, SEMA4A, SETBP1, SHANK3, SHH, SHOC2, SIX6, SKI, SKIC3, SLC17A5, SLC26A2, SLC2A10, SLC7A14, SLCO5A1, SLX4, SMARCA2, SMARCA4, SMARCAL1, SMARCB1,
SMARCE1, SMC1A, SMC3, SMOC1, SNAP29, SNIP1, SNRNP200, SOST, SOX10, SOX11, SPATA7, SRCAP, SRD5A3, SULF1, SUMF1, TBC1D20, TBC1D24, TBCE, TBX1, TBX6, TCF4, TCTN1, TCTN2, TCTN3, TFAP2A,
TFAP2B, TGIF1, THOC6, THRB, TMEM138, TMEM216, TMEM231, TMEM237, TMEM67, TOPORS, TP63, TRAF6, TRIP11, TRPS1, TTC8, TUB, TUBGCP6, TULP1, TWIST1, TWIST2, UBE3B, UBR1, USH2A, VIPAS39, VPS13B,
VPS33B, WDPCP, WDR19, WDR35, WNT5A, WRN, XYLT1, YWHAE, ZBTB24, ZEB2, ZMPSTE24, ZNF423, ZNF513, ZSWIM6

Gene list: abnormality of the external nose
An abnormality of the external nose. (Human Phenotype Ontology, HP_0010938)
Link: http://compbio.charite.de/hpoweb/showterm?id=HP:0010938
